Organism: Homo sapiens
Source: Enrichr library Rare Diseases AutoRIF ARCHS4 Predictions
Set type: genes associated with a disease
Resource: https://amp.pharm.mssm.edu/geneshot/

Genes (200):
ABCD1, ABHD12, ACP2, ACP5, AMDHD2, AMPD3, ANXA11, AP5B1, AP5Z1, APH1A, APLP2, ARAP1, ARHGEF11, ARHGEF2, ARSA, BCL3, C1QA, C1QC, C3AR1, C5AR1, CAPG, CAPNS1, CAPZB, CCR1, CCR5,
CCRL2, CD14, CD163, CD4, CD68, CEBPB, CHMP4B, CHPF2, CLCN7, CMKLR1, CORO1B, CREG1, CSF1R, CTSA, CTSB, CTSD, CTSH, CTSL, CTSZ, CXCL16, CYBA, CYBB, CYP27A1, DNM2, DPP7,
DRAM1, EHBP1L1, EHD1, ELF4, EMILIN2, ENG, FAM20C, FBRS, FCGRT, FLII, FLVCR2, FOSL2, FPR3, FTL, FURIN, GAA, GAK, GBA1, GM2A, GNAI2, GNB2, GNS, GPR84, GRAMD1A, GRINA,
GRN, HCK, HEXB, HM13, HMOX1, ICAM1, IER3, IFI30, IFNGR2, IGF2R, IL13RA1, INF2, ISY1-RAB43, LAMP1, LASP1, LGALS9, LGMN, LHFPL2, LILRB2, LILRB4, LRP10, MAN2B1, MAPKAPK2, METRNL, MGAT1,
MGAT4B, MMP14, MMP19, MMP9, MOGS, MVP, MYO9B, NAGLU, NECTIN2, NFKB2, NINJ1, NPC2, NPL, NR1H3, NUCB1, OGFR, OSCAR, PFKFB3, PI4K2A, PIK3R5, PILRA, PIM3, PLAUR, PLD3, PLEKHM2,
PLEKHO2, PLXNB2, PLXND1, PNPLA6, PPIF, PRKCD, PSAP, PTPN1, RAB20, RAB35, RAB5C, RAB7B, RAPGEF1, RELB, RNASE1, RNF19B, RNH1, RP11-295K3.1, RXRA, S100A11, SBNO2, SDF4, SIGLEC1, SIGLEC9, SIRPA,
SLC15A3, SLC16A3, SLC38A10, SLC43A2, SLC49A3, SPHK1, SPI1, SPSB1, SQOR, SQSTM1, SRC, SRXN1, STAB1, TBC1D2, TCIRG1, TFE3, TGFB1, TGOLN2, TICAM1, TLN1, TLR2, TMBIM1, TMEM127, TMEM259, TMEM51,
TNFAIP2, TNFRSF14, TNFRSF1A, TNFRSF1B, TNIP1, TNS3, TOM1, TPCN1, TPD52L2, TPP1, TREM2, TRIM25, TSPAN4, TSPO, TYMP, TYROBP, UNC93B1, VAC14, VASP, VSIG4, WDR1, WDR81, ZC3H12A, ZDHHC5, ZYX

Set: Morquio syndrome C
